# Respiratory chain complex I

Organism: Homo sapiens
Source: Enrichr library Jensen COMPARTMENTS
Set type: proteins located in a subcellular compartment
Resource: http://compartments.jensenlab.org/

Genes (47):
- COXFA4 (cytochrome c oxidase associated subunit FA4)
- FOXRED1 (FAD dependent oxidoreductase domain containing 1)
- MT-ND1 (mitochondrially encoded NADH dehydrogenase 1)
- MT-ND2 (mitochondrially encoded NADH dehydrogenase 2)
- MT-ND3 (mitochondrially encoded NADH dehydrogenase 3)
- MT-ND4 (mitochondrially encoded NADH dehydrogenase 4)
- MT-ND4L (mitochondrially encoded NADH 4L dehydrogenase)
- MT-ND5 (mitochondrially encoded NADH dehydrogenase 5)
- NDUA7
- NDUFA1 (NADH:ubiquinone oxidoreductase subunit A1)
- NDUFA10 (NADH:ubiquinone oxidoreductase subunit A10)
- NDUFA11 (NADH:ubiquinone oxidoreductase subunit A11)
- NDUFA12 (NADH:ubiquinone oxidoreductase subunit A12)
- NDUFA13 (NADH:ubiquinone oxidoreductase subunit A13)
- NDUFA2 (NADH:ubiquinone oxidoreductase subunit A2)
- NDUFA3 (NADH:ubiquinone oxidoreductase subunit A3)
- NDUFA5 (NADH:ubiquinone oxidoreductase subunit A5)
- NDUFA6 (NADH:ubiquinone oxidoreductase subunit A6)
- NDUFA7 (NADH:ubiquinone oxidoreductase subunit A7)
- NDUFA8 (NADH:ubiquinone oxidoreductase subunit A8)
- NDUFA9 (NADH:ubiquinone oxidoreductase subunit A9)
- NDUFAB1 (NADH:ubiquinone oxidoreductase subunit AB1)
- NDUFAF1 (NADH:ubiquinone oxidoreductase complex assembly factor 1)
- NDUFB1 (NADH:ubiquinone oxidoreductase subunit B1)
- NDUFB10 (NADH:ubiquinone oxidoreductase subunit B10)
- NDUFB11 (NADH:ubiquinone oxidoreductase subunit B11)
- NDUFB2 (NADH:ubiquinone oxidoreductase subunit B2)
- NDUFB3 (NADH:ubiquinone oxidoreductase subunit B3)
- NDUFB4 (NADH:ubiquinone oxidoreductase subunit B4)
- NDUFB5 (NADH:ubiquinone oxidoreductase subunit B5)
- NDUFB6 (NADH:ubiquinone oxidoreductase subunit B6)
- NDUFB8 (NADH:ubiquinone oxidoreductase subunit B8)
- NDUFB9 (NADH:ubiquinone oxidoreductase subunit B9)
- NDUFC1 (NADH:ubiquinone oxidoreductase subunit C1)
- NDUFC2 (NADH:ubiquinone oxidoreductase subunit C2)
- NDUFS1 (NADH:ubiquinone oxidoreductase core subunit S1)
- NDUFS2 (NADH:ubiquinone oxidoreductase core subunit S2)
- NDUFS3 (NADH:ubiquinone oxidoreductase core subunit S3)
- NDUFS4 (NADH:ubiquinone oxidoreductase subunit S4)
- NDUFS5 (NADH:ubiquinone oxidoreductase subunit S5)
- NDUFS6 (NADH:ubiquinone oxidoreductase subunit S6)
- NDUFS7 (NADH:ubiquinone oxidoreductase core subunit S7)
- NDUFS8 (NADH:ubiquinone oxidoreductase core subunit S8)
- NDUFV1 (NADH:ubiquinone oxidoreductase core subunit V1)
- NDUFV2 (NADH:ubiquinone oxidoreductase core subunit V2)
- NDUFV3 (NADH:ubiquinone oxidoreductase subunit V3)
- WDR93 (WD repeat domain 93)
